Set: peptic ulcer perforation
Species: Homo sapiens
Database: Harmonizome dataset DISEASES Text-mining Gene-Disease Association Evidence Scores
Set type: disease
Association: gene-disease associations from automated text-mining of biomedical literature
Measurement: association by text-mining

Genes (16):
ATP12A, ATP4A, POMP, HRH2, AMELY, CHL1, AMELX, ITGA2, ALB, GAST, OR4F29, PTGS2, EZR, CRP, PTCH1, ASRGL1
